GO Biological Process 2026
Organism: Homo sapiens
Source: Enrichr
Each entry lists genes annotated to a Gene Ontology biological process.

CAMTA2, CSRP3, HDAC4, HTR2B, INPP5F, RYR2, TCAP, TTN (Cardiac Muscle Hypertrophy (GO:0003300))
BMPR1A, ISL1, MAML1, SHOX2, TBX18, TBX3, TBX5 (Cardiac Pacemaker Cell Development (GO:0060926))
GATA6, MESP1, MYOCD, NOTCH1, VEGFA (Cardiac Vascular Smooth Muscle Cell Differentiation (GO:0060947))
ACADM, ALDH9A1, BBOX1, SHMT1, SLC25A45, TMLHE (Carnitine Biosynthetic Process (GO:0045329))
CPT1A, CPT1B, CPT2, SLC25A20, THRSP (Carnitine Shuttle (GO:0006853))
BAZ2A, BEND3, H1-2, RRP8, SIRT1, SIRT2, SUV39H1 (Facultative Heterochromatin Formation (GO:0140718))
ALDH2, COMT, DBH, MAOA, MAOB, SULT1A1, SULT1A3, TOMT (Catecholamine Catabolic Process (GO:0042424))
SLC18A2, SLC22A1, SLC22A2, SLC22A3, SLC29A3, SLC29A4, SLC6A2, SLC6A3 (Catecholamine Transport (GO:0051937))
MAPK15, SLC18A1, SLC22A1, SLC22A2, SLC22A3, SLC29A4, SLC6A2, SLC6A3 (Catecholamine Uptake (GO:0090493))
CAV1, CAV2, CAV3, EMP2, FLOT1, PACSIN2 (Caveola Assembly (GO:0070836))
CAV1, MAPK1, MAPK3, MLC1, PACSIN2 (Caveolin-mediated Endocytosis (GO:0072584))
AHCYL1, ATP2A2, CALM1, PACS2, PDZD8, PSEN2, VMP1 (Mitochondrion-endoplasmic Reticulum Membrane Tethering (GO:1990456))
APELA, CER1, CRB2, GPC3, MEGF8 (Cell Migration Involved in Gastrulation (GO:0042074))
DCHS1, FLRT3, FOLR1, NOTCH1, PDGFRB, PITX2, SNAI2, TBX5 (Cell Migration Involved in Heart Development (GO:0060973))
ABCC5, HAS1, HAS2, HAS3, IL1B (Hyaluronan Biosynthetic Process (GO:0030213))
FRS2, PTN, PTPRD, PTPRF, PTPRU, TRIO (Cell Surface Receptor Protein Tyrosine Phosphatase Signaling Pathway (GO:0007185))
ABCA13, ABCB4, CETP, LIPG, NR1H2, NR1H3, PPARG (Positive Regulation of Sterol Transport (GO:0032373))
ADAM8, BBC3, BMP4, JAK3, PTCRA, RORC, TP53, ZC3H8 (Regulation of Thymocyte Apoptotic Process (GO:0070243))
HSBP1, HSBP1L1, HSPA1A, HSPA1B, HSPA6, RBBP7 (Cellular Heat Acclimation (GO:0070370))
AQP5, CAB39, MYLK, OXSR1, SLC12A6, SLC4A11, STK39, TRPV4 (Cellular Hypotonic Response (GO:0071476))
ATP7A, EFEMP2, EMILIN1, FBLN5, LTBP4, MFAP4, MYH11, TNXB (Elastic Fiber Assembly (GO:0048251))
PARK7, SCNN1A, SCNN1B, SCNN1D, SCNN1G (Cellular Response to Aldehyde (GO:0110096))
ORMDL1, ORMDL2, ORMDL3, PRKAA1, SPHK1 (Negative Regulation of Ceramide Biosynthetic Process (GO:1900060))
CD14, CD36, TIRAP, TLR1, TLR10, TLR2, TLR6 (Cellular Response to Bacterial Lipopeptide (GO:0071221))
MAPT, NTRK2, SH3GL2, TMEM108, WASF1 (Cellular Response to Brain-Derived Neurotrophic Factor Stimulus (GO:1990416))
HCN2, HCN4, PDE2A, PDE3A, RAPGEF2 (Cellular Response to cGMP (GO:0071321))
CACNA1S, CASQ2, GSTM2, RYR1, RYR2, RYR3, SLC8A1 (Cellular Response to Caffeine (GO:0071313))
DNAJC3, EIF2AK3, EIF2AK4, FOXO1, NFKBIA, SAXO1 (Cellular Response to Cold (GO:0070417))
LRRK2, MARCHF7, MTA1, RBX1, SASH1, TAF1 (Regulation of Protein Autoubiquitination (GO:1902498))
AKT1, GOLPH3, LARP1, ZC3H12A, ZNF683 (Cellular Response to Ether (GO:0071362))
CD4, CSF2, FCAR, NPR2, PDE1B, PDE2A, ZFP36, ZFP36L2 (Cellular Response to Granulocyte Macrophage Colony-Stimulating Factor Stimulus (GO:0097011))
FSHR, LHCGR, NOTCH1, NSMF, PAX8, SLC5A5, WT1 (Cellular Response to Gonadotropin Stimulus (GO:0071371))
CD300LF, IL13, IL13RA1, IL13RA2, IL4R (Interleukin-13-mediated Signaling Pathway (GO:0035772))
BRCA1, CDH1, CTNNA1, CTNNB1, JUP (Cellular Response to Indole-3-Methanol (GO:0071681))
ALOX15, CD300LF, IL13, IL13RA1, IL13RA2, IL4R, SHPK (Cellular Response to Interleukin-13 (GO:0035963))
DCANP1, MTPN, NEUROG1, SFMBT1, TGFB1, TIFAB (Regulation of Muscle Organ Development (GO:0048634))
IL2, IL2RA, IL2RB, IL2RG, JAK1, JAK3, STAT3, STAT5A (Cellular Response to Interleukin-2 (GO:0071352))
IL2RG, IL7, IL7R, JAK1, JAK3, STAT1, STAT5A, TSLP (Cellular Response to Interleukin-7 (GO:0098761))
IL2RG, IL9, IL9R, JAK1, JAK3, STAT1, STAT3, STAT5A (Cellular Response to Interleukin-9 (GO:0071355))
B2M, BMP6, HFE, SLC25A39, TF, TFAP2A, TFR2 (Cellular Response to Iron Ion (GO:0071281))
